# mmu-miR-136

Organism: Mus musculus
Source: miRecords validated targets

Validated targets (1):
- Rtl1 (retrotransposon Gaglike 1): PMID 15854907
